Disease: retinal vasculitis
Species: Mus musculus
Database: Alliance of Genome Resources disease annotations
Description: A vasculitis that is characterized by inflammation of the vascular branches of the retinal artery and has symptom painless decrease of visual acuity, visual floaters, dark spot in vision, decreased ability to distinguish colors, and distortion of images such as linear images.
Identifier: DOID:11563
Parent terms: is a retinal vascular disease; is a vasculitis
Evidence codes: IEA electronic annotation

Associated genes (21):
- H2-Q1 (histocompatibility 2, Q region locus 1): implicated via orthology, IEA based on HLA-B (Hsa)
- H2-T23 (histocompatibility 2, T region locus 23): implicated via orthology, IEA based on HLA-B (Hsa)
- H2-M10.2 (histocompatibility 2, M region locus 10.2): implicated via orthology, IEA based on HLA-B (Hsa)
- H2-Q4 (histocompatibility 2, Q region locus 4): implicated via orthology, IEA based on HLA-B (Hsa)
- H2-Q2 (histocompatibility 2, Q region locus 2): implicated via orthology, IEA based on HLA-B (Hsa)
- Tnf (tumor necrosis factor): marker via orthology, IEA based on TNF (Hsa)
- H2-M3 (histocompatibility 2, M region locus 3): implicated via orthology, IEA based on HLA-B (Hsa)
- H2-L (histocompatibility 2, D region locus L): implicated via orthology, IEA based on HLA-B (Hsa)
- Il6 (interleukin 6): implicated via orthology, IEA based on IL6 (Hsa) | marker via orthology, IEA based on IL6 (Hsa)
- H2-M2 (histocompatibility 2, M region locus 2): implicated via orthology, IEA based on HLA-B (Hsa)
- Il1b (interleukin 1 beta): marker via orthology, IEA based on IL1B (Hsa)
- H2-M10.4 (histocompatibility 2, M region locus 10.4): implicated via orthology, IEA based on HLA-B (Hsa)
- H2-Q7 (histocompatibility 2, Q region locus 7): implicated via orthology, IEA based on HLA-B (Hsa)
- H2-Q10 (histocompatibility 2, Q region locus 10): implicated via orthology, IEA based on HLA-B (Hsa)
- H2-K1 (histocompatibility 2, K1, K region): implicated via orthology, IEA based on HLA-B (Hsa)
- H2-Q6 (histocompatibility 2, Q region locus 6): implicated via orthology, IEA based on HLA-B (Hsa)
- H2-D1 (histocompatibility 2, D region locus 1): implicated via orthology, IEA based on HLA-B (Hsa)
- H2-M10.1 (histocompatibility 2, M region locus 10.1): implicated via orthology, IEA based on HLA-B (Hsa)
- Cx3cr1 (C-X3-C motif chemokine receptor 1): implicated via orthology, IEA based on CX3CR1 (Hsa)
- Il10 (interleukin 10): implicated via orthology, IEA based on IL10 (Hsa)
- H2-Q8 (histocompatibility 2, Q region locus 8): implicated via orthology, IEA based on HLA-B (Hsa)
